# Proteins Involved in Glioma

Organism: Homo sapiens
Source: Enrichr library Elsevier Pathway Collection
Set type: genes taking part in a curated pathway
Resource: http://www.transgene.ru/disease-pathways/

Genes (290):
IFNG, MYB, FAS, CASP3, FKBP5, MAPK1, PRKCA, EGR1, CXCR4, RTN4, CD46, KITLG, CNR2, SEPTIN7, MMP9, DKK1, FABP7, NANOG, HGF, NGF, SPINT2, TACR1, FHL2, NF1, WT1,
RRAS, MIR128-1, BAG1, ADCYAP1, TGFB2, NOTCH2, CHI3L1, NF2, MIR34A, BCL2, RFX1, ELMO1, MIR196A1, PLAU, HOXB2, PTPRM, FN1, DLK1, TGFA, NES, LGI1, CCL2, DOCK1, MDM2, GMFB,
CASP8, IL4R, P2RY2, MIF, PANX2, SLC9A1, BCL2L12, IGF1, FOXM1, MIR26B, MET, FXYD3, TNFRSF12A, MIR326, MTOR, PDGFB, IL6R, TP53, TERC, PIN1, HMGB1, CD44, YWHAB, PDGFRA, STAT3,
CST6, IDH1, HSPA1A, LGALS3, EFEMP1, LRRC4, CDKN2A, IGFBP5, FPR1, EGF, PTK2B, GRP, IGFBP7, PANX1, CHEK2, SOX21, SOX11, DOCK4, OLIG2, DDX53, SPARC, NR2E1, HIF1A, ACSL5, MMP1,
IGF1R, TNF, GAP43, MTA1, ATM, AQP4, IFNB1, TGFB1, ANG, PROM1, BTBD10, NOTCH1, BMP2, PTEN, IGFBP2, B4GALT5, HSP90AA1, DKK3, VCAN, RB1, IL13, SOX6, F2R, SLC7A5, MKNK1,
KRAS, MMP2, MYCN, DCX, MIR21, SIRT1, NDRG1, CXCL10, IL1B, SPRY2, SHH, IFITM1, IL1A, PAX8, MAG, E2F1, L1CAM, EIF2AK2, SIRT2, OLIG1, MMP14, AKT1, NRG1, ABCB1, LNX1,
CCNY, DIABLO, CTSB, FGFR1, NRP1, ROS1, VDR, CDK1, COL18A1, NOTCH3, MYC, TFPI2, GRPR, AHR, CDK4, ENTPD2, F2, BMI1, CSPG4, FBXW7, TLR9, PTGS2, BRAF, S1PR1, TRPC6,
S100B, EFNA1, ST6GALNAC5, AXL, PRKCB, BMP4, PTP4A3, FASLG, KDR, MAPK3, MIR381, PSEN1, CDKN1B, GJA1, DCN, IL6, KIT, PTBP1, DCUN1D1, ADAMTS4, GLIPR1, AURKB, GFAP, MIR10B, ESR2,
MCRS1, SLC7A11, KNG1, IL13RA2, ILK, UBE2C, IL4, PDGFA, SLC1A2, VCAM1, PLG, HSPB1, ANGPT2, ETS1, ANGPTL1, DUSP4, TNFSF10, GRIA1, FRZB, MGMT, FGF2, TNFSF15, IDH2, CYP27B1, HMGA1,
PTK2, RAC1, IL10, CXCL8, CDKN1A, PEG3, ECT2, PDGFRB, PLAUR, BMP7, DUSP1, EGFR, MIR26A1, SST, EPHA5, MIR125B1, RASSF1, HSPA5, CD81, CDK20, DCC, IL18, SEMA3F, VEGFA, MIR222,
GLI1, CCND1, MIR221, BIRC5, POMC, CCN2, GAST, RAF1, PPARG, ABCC3, CNTN2, NOL3, NGFR, SLC2A3, RAD51, TFRC, ASPM, LIF, LIMS1, PTPRZ1, CEBPB, APP, ADM, ATF5, CD9,
VHL, CD40, MTDH, IL2, MAPK8, SPP1, EPHA2, BCAN, IGF2, EDN1, TNC, GHRH, TERT, BAX, ITGA5
